Subcutaneous Fat cell - Skin
Homo sapiens, Enrichr library HuBMAP ASCTplusB augmented 2022

Set type: marker genes of a cell type
Resource: https://hubmapconsortium.github.io/ccf-asct-reporter/

Genes (102):
ACKR1, AIF1, AZGP1, BCAN, BMX, BTK, C1QA, C1QB, C1QC, CALB2, CCL18, CCL21, CD1A, CD1C, CD1E, CD207, CD93, CDH19, CDH5, CHL1, CLDN5, CLEC10A, CLEC5A, CPVL, CRTAC1,
CTXND1, CYBB, CYSLTR2, DCT, DIPK1C, DIPK2B, EDNRB, EFCC1, F13A1, FCER1A, FCGBP, FCGR2B, FCGR2C, FOLR2, FPR3, FXYD6, GJB1, HCK, HLA-DMB, HLA-DOA, HLA-DQB2, HLA-DRA, HPGDS, IGSF11, IRF4,
IRF8, IRX6, ITGAX, KCNA2, KCNQ1, LGI3, LPL, LY86, LYZ, MCF2L, MIA, MLANA, MMRN1, MNDA, MPEG1, MS4A4A, MS4A6A, MS4A7, NAPSB, NFAM1, OCA2, P2RY13, P2RY14, PECAM1, PLP1,
PLVAP, PMEL, PMP2, PRKCB, RAMP3, RNASE1, RNASE6, ROPN1B, RXRG, S100B, SLC24A5, SLC45A2, SLCO2B1, SLITRK2, SORCS1, SOX10, SOX5, SPARCL1, SPI1, ST3GAL6, SV2B, TFF3, TRIM63, TRPM1, TYR,
TYROBP, TYRP1
